protein-energy malnutrition
Rattus norvegicus, Rat Genome Database disease ontology annotations

A nutritional deficiency disease that is characterized by inadequate dietary protein and calories, which can have profound systemic effects including decreased metabolism, altered tissue distribution, compromised immunity, and impaired growth, and has material basis in dietary deprivation.

Identifier: DOID:11801
Synonyms: protein calorie malnutrition; protein-energy malnutritions
Parent terms: is a nutritional deficiency disease; is a Protein Deficiency
Evidence codes: IDA direct assay; IEP expression pattern

Genes annotated directly (5):
- Cox4i1 (cytochrome c oxidase subunit 4i1): IEP PMID:18725894
- Alb (albumin): IEP PMID:9235366
- Cyp19a1 (cytochrome P450, family 19, subfamily a, polypeptide 1): IEP PMID:20018485
- Btg1 (BTG anti-proliferation factor 1): IEP PMID:11952159
- Lipc (lipase C, hepatic type): IDA PMID:7666262
